Organism: Sus scrofa
Source: Gene Ontology annotations
Aspect: biological process
Evidence codes: IEA electronic annotation

Genes annotated directly (1):
- RANGRF (RAN guanine nucleotide release factor): involved in, IEA

GO term: positive regulation of membrane depolarization during cardiac muscle cell action potential
Any process that activates or increases the frequency, rate or extent of membrane depolarization during a cardiac muscle cell action potential.
Identifier: GO:1900827
Synonyms: up regulation of membrane depolarization during cardiac muscle cell action potential; up-regulation of membrane depolarization during cardiac muscle cell action potential; upregulation of membrane depolarization during cardiac muscle cell action potential
Parent terms: is a regulation of membrane depolarization during cardiac muscle cell action potential; is a positive regulation of membrane depolarization
Regulates: positively regulates membrane depolarization during cardiac muscle cell action potential
